MSaaapp
Caenorhabditis elegans, Alliance of Genome Resources curated wild-type expression

embryonic cell

Identifier: WBbt:0005892
Parent terms: is a embryonic cell

Genes expressed here (4):
- egl-18 (Putative transcription factor egl-18): (Nematoda Life Stage, in situ reporter) PMID:11532911
- elt-6 (Transcription factor elt-6): (Nematoda Life Stage, in situ reporter) PMID:11532911
- hlh-2 (Helix-loop-helix protein hlh-2): (Nematoda Life Stage, immunohistochemistry) PMID:9187144
- pha-4 (Defective pharyngeal development protein 4): (Nematoda Life Stage, in situ reporter) PMID:18587405
